Organism: Homo sapiens
Source: miEAA, miRTarBase mature

microRNAs (1):
- hsa-miR-26b-5p

microRNA set: CH25H
